PD134464
Homo sapiens, Probes & Drugs

Targets (5):
- FOLR2 (folate receptor beta): cellular pActivity 8.71
- SLC46A1 (solute carrier family 46 member 1): cellular pActivity 7.24
- GART (phosphoribosylglycinamide formyltransferase, phosphoribosylglycinamide synthetase, phosphoribosylaminoimidazole synthetase): cellular pActivity 8.82
- FOLR1 (folate receptor alpha): cellular pActivity 8.89
- SLC19A1 (solute carrier family 19 member 1): cellular pActivity 6.2
